Organism: Homo sapiens
Source: Harmonizome dataset CCLE Cell Line Gene Mutation Profiles
Set type: cell line
Association: gene-cell line associations by mutation of gene in cell line
Measurement: gene mutation by hybrid capture sequencing

Genes (96):
- PAX3 (paired box 3)
- FANCF (FA complementation group F)
- FGF2 (fibroblast growth factor 2)
- TP53 (tumor protein p53)
- PKHD1 (PKHD1 ciliary IPT domain containing fibrocystin/polyductin)
- RECQL4 (RecQ like helicase 4)
- FN1 (fibronectin 1)
- TEC (tec protein tyrosine kinase)
- RASGRF1 (Ras protein specific guanine nucleotide releasing factor 1)
- CACNB2 (calcium voltage-gated channel auxiliary subunit beta 2)
- PIK3R1 (phosphoinositide-3-kinase regulatory subunit 1)
- GUCY2C (guanylate cyclase 2C)
- NEK3 (NIMA related kinase 3)
- RPS6KL1 (ribosomal protein S6 kinase like 1)
- EP300 (EP300 lysine acetyltransferase)
- CUBN (cubilin)
- CARD11 (caspase recruitment domain family member 11)
- TYRO3 (TYRO3 protein tyrosine kinase)
- OR4E2 (olfactory receptor family 4 subfamily E member 2)
- TTN (titin)
- CYP27B1 (cytochrome P450 family 27 subfamily B member 1)
- MAPKAPK3 (MAPK activated protein kinase 3)
- WLS (Wnt ligand secretion mediator)
- NR1H2 (nuclear receptor subfamily 1 group H member 2)
- MSH3 (mutS homolog 3)
- MEF2A (myocyte enhancer factor 2A)
- GHR (growth hormone receptor)
- MARK2 (microtubule affinity regulating kinase 2)
- SEPTIN6 (septin 6)
- PRKDC (protein kinase, DNA-activated, catalytic subunit)
- NCOA3 (nuclear receptor coactivator 3)
- GCK (glucokinase)
- CTSS (cathepsin S)
- MECOM (MDS1 and EVI1 complex locus)
- ILK (integrin linked kinase)
- MYO18B (myosin XVIIIB)
- CIITA (class II major histocompatibility complex transactivator)
- CHD1 (chromodomain helicase DNA binding protein 1)
- SMO (smoothened, frizzled class receptor)
- ALPK1 (alpha kinase 1)
- EPHB4 (EPH receptor B4)
- EPHA5 (EPH receptor A5)
- RBPJ (recombination signal binding protein for immunoglobulin kappa J region)
- EIF4G1 (eukaryotic translation initiation factor 4 gamma 1)
- CLTCL1 (clathrin heavy chain like 1)
- TRIM33 (tripartite motif containing 33)
- FGFR3 (fibroblast growth factor receptor 3)
- KLK7 (kallikrein related peptidase 7)
- SCD (stearoyl-CoA desaturase)
- BRD2 (bromodomain containing 2)
- MAP3K1 (mitogen-activated protein kinase kinase kinase 1)
- CREB3L2 (cAMP responsive element binding protein 3 like 2)
- DST (dystonin)
- MAP3K14 (mitogen-activated protein kinase kinase kinase 14)
- HNF1A (HNF1 homeobox A)
- RGS22 (regulator of G protein signaling 22)
- FLI1 (Fli-1 proto-oncogene, ETS transcription factor)
- MAPKBP1 (mitogen-activated protein kinase binding protein 1)
- KNL1 (kinetochore scaffold 1)
- TIAM1 (TIAM Rac1 associated GEF 1)
- VEGFC (vascular endothelial growth factor C)
- MAML3 (mastermind like transcriptional coactivator 3)
- GRIA3 (glutamate ionotropic receptor AMPA type subunit 3)
- TCF21 (transcription factor 21)
- BCR (BCR activator of RhoGEF and GTPase)
- TNKS2 (tankyrase 2)
- KSR2 (kinase suppressor of ras 2)
- FASLG (Fas ligand)
- ETV1 (ETS variant transcription factor 1)
- RPS6KC1 (ribosomal protein S6 kinase C1)
- INSRR (insulin receptor related receptor)
- ADAM17 (ADAM metallopeptidase domain 17)
- NF1 (neurofibromin 1)
- NCAM1 (neural cell adhesion molecule 1)
- STK25 (serine/threonine kinase 25)
- NPAT (nuclear protein, coactivator of histone transcription)
- DIP2C (DIP2 acetate--CoA ligase C (putative))
- EPHA8 (EPH receptor A8)
- KRAS (KRas proto-oncogene, GTPase)
- FLNB (filamin B)
- NPM1 (nucleophosmin 1)
- AKAP12 (A-kinase anchoring protein 12)
- CEP43 (centrosomal protein 43)
- TTBK1 (tau tubulin kinase 1)
- PPARGC1A (PPARG coactivator 1 alpha)
- CHD8 (chromodomain helicase DNA binding protein 8)
- ADAM28 (ADAM metallopeptidase domain 28)
- BIRC6 (baculoviral IAP repeat containing 6)
- CYCS (cytochrome c, somatic)
- MAP2K3 (mitogen-activated protein kinase kinase 3)
- FZD1 (frizzled class receptor 1)
- EPHA6 (EPH receptor A6)
- ALPK3 (alpha kinase 3)
- NSD1 (nuclear receptor binding SET domain protein 1)
- CTBP2 (C-terminal binding protein 2)
- IL21R (interleukin 21 receptor)

Set: HTK
disease: osteomyeloma (Cell Line Ontology, CLO_0004292)
